microRNA set: FUT9
Species: Homo sapiens
Database: miEAA, miRTarBase mature

microRNAs (19):
hsa-miR-335-5p, hsa-miR-186-3p, hsa-miR-576-3p, hsa-miR-661, hsa-miR-579-3p, hsa-miR-7107-5p, hsa-miR-939-3p, hsa-miR-7703, hsa-miR-3130-3p, hsa-miR-767-5p, hsa-miR-6729-5p, hsa-miR-1234-3p, hsa-miR-664b-3p, hsa-miR-3121-3p, hsa-miR-6850-3p, hsa-miR-4486, hsa-miR-4793-3p, hsa-miR-4649-5p, hsa-miR-5696
